Organism: Homo sapiens
Source: Harmonizome
Sets of genes/proteins extracted from pathway figures in research publications using optical character recognition, updated for 2024

PMC10311035__F1: APC, CTNNB1, LRP5, RHOA, RYK
  Wnt signaling: Essential roles in osteoblast differentiation, bone metabolism and therapeutic implications for bone and skeletal disorders (Pathway Figure Optical Character Recognition, )
PMC10179549__F10: CGAS, CTNNB1, FBP1, GC, HMGB2, MMP2
  HMGB2 in the development of the diseases (Pathway Figure Optical Character Recognition, )
PMC2677440__F7: AREG, EGFR, MUC5AC, TGFA, TLR3
  Rhinovirus-Induced Major Airway Mucin Production Involves a Novel TLR3-EGFR-Dependent Pathway (Pathway Figure Optical Character Recognition, )
PMC2686112__F1: CUL2, EGFR, F2, TGFA, VHL
  VHL gene complex targets hypoxia-inducible factors (HIF) for ubiquitin-mediated degradation (Pathway Figure Optical Character Recognition, )
PMC11040299__F1: FADD, MLKL, RIPK1, RIPK3, TNF, TRADD
  Autolysosomal acidification impairment as a mediator for TNFR1 induced neuronal necroptosis in Alzheimer's disease (Pathway Figure Optical Character Recognition, )
PMC10758056__F8: ATR, ATRIP, CDK1, TOPBP1
  NRF2 promotes radiation resistance by cooperating with TOPBP1 to activate the ATR-CHK1 signaling pathway (Pathway Figure Optical Character Recognition, )
PMC10548138__F2: IL6, TNF
  PI3K /Akt in COPD regulation (Pathway Figure Optical Character Recognition, )
PMC10418475__F1: DCT, MC1R, MITF
  Melanocortin 1 Receptor (MC1R): Pharmacological and Therapeutic Aspects (Pathway Figure Optical Character Recognition, )
PMC2856263__F6: IRF3, NOD1, NOD2, TBK1
  Signaling pathways activated by DMXAA (Pathway Figure Optical Character Recognition, )
PMC10963452__F3: CTNNB1, CXCR1, CXCR2, SHH, SPARC
  Schematic plots illustrate the signaling mechanism of various osteokines in intervertebral disc cells (Pathway Figure Optical Character Recognition, )
PMC1919358__F5: CSNK2B, CTNNB1, TCF3, WNT1, WNT3
  WNT signalling KEGG pathway consisting of three subpathways with the genes on the microarray encircled (A) and expression profiles of genes during porcine myogenesis (B) (Pathway Figure Optical Character Recognition, )
PMC10035756__F5: APC, CTNNB1, RELA, SMO
  State-of-the-art therapeutic strategies for targeting cancer stem cells in prostate cancer (Pathway Figure Optical Character Recognition, )
PMC10807637__F6: CCND1, IRS4, KRAS, MTOR
  HDAC inhibitors target IRS4 to enhance anti-AR therapy in AR-positive triple-negative breast cancer (Pathway Figure Optical Character Recognition, )
PMC10458946__F6: CGAS, TBK1
  STING signaling pathway inhibition by STINGB in various ways and at various steps (Pathway Figure Optical Character Recognition, )
PMC10886007__F4: CAT, KEAP1, NRF1, SIRT1, TFAM
  AMPK/SIRT1/PGC-1A signaling pathway (Pathway Figure Optical Character Recognition, )
PMC10149931__F9: CD28, CDC42, DGKA, FYN, LCK
  Wiskott-Aldrich syndrome protein interacts and inhibits diacylglycerol kinase alpha promoting IL-2 induction (Pathway Figure Optical Character Recognition, )
PMC10941471__F7: LPA, SMAD2, SMAD3
  Graphical abstract (Pathway Figure Optical Character Recognition, )
PMC16561__F6: BTK, LYN, SYK
  The signaling pathway from the upstream protein-tyrosine kinases, Lyn/Syk/Btk, to cytokine gene expression through intermediate signaling proteins, PKCBI/JNK (Pathway Figure Optical Character Recognition, )
PMC2861144__F2: IGF1, IRS1, MTOR, RHEB, TSC1, TSC2
  Novel targets for the treatment of autosomal dominant polycystic kidney disease (Pathway Figure Optical Character Recognition, )
PMC3133824__F2: MB, NES, NTS, RAN
  Mechanisms for import and export of proteins to and from the nucleus (Pathway Figure Optical Character Recognition, )
PMC11118937__F1: CAT, CUL3, KEAP1
  Nrf2 signaling in mitigating heat stress and xenobiotic-induced oxidative distress and apoptosis (Pathway Figure Optical Character Recognition, )
PMC2574638__F8: APP, BAD, IL16
  Complement C3 and C4 expression in C1q sufficient and deficient mouse models of Alzheimer’s Disease (Pathway Figure Optical Character Recognition, )
PMC10542959__F4: CCND1, CTNNB1, FOXM1, NLRP3, SIRT4
  FOXM1 may be involved in diabetic nephropathy by regulating signaling pathways such as NFKB/NLRP3 and Wnt/Beta-catenin (Pathway Figure Optical Character Recognition, )
PMC10189745__F1: IL36A, MYD88, TRAF6
  IL-36 signaling pathway (Pathway Figure Optical Character Recognition, )
PMC3236573__F3: BAX, BID, FADD
  Ovarian cancer ascites-mediated protection from TRAIL-induced apoptosis (Pathway Figure Optical Character Recognition, )
PMC10722483__F6: ACE, MTOR, TRPV1
  Acupoint catgut embedding attenuates fibromyalgia pain through attenuation of TRPV1 signaling pathway in mouse (Pathway Figure Optical Character Recognition, )
PMC10891858__F4: MTOR
  Major signaling pathways by ncRNA in NAFLD/NASH as discussed in the text (Created with BioRender (Pathway Figure Optical Character Recognition, )
PMC2612524__F7: FER, FES, LYN, SYK
  A potential model for contributions of F-BAR-containing adaptor proteins and PTKs in regulating FcɛRI signaling during internalization (Pathway Figure Optical Character Recognition, )
PMC2659402__F3: GRB2, JAK1, JAK2, OSMR, STAT3
  Interleukin-31 acts through three signaling pathways: Jak/STAT pathway, PI3K/AKT pathway and MAPK pathway (Pathway Figure Optical Character Recognition, )
PMC2405914__F4: CDC42, CTNNB1, RHO, SHH
  Catenins: Keeping Cells from Getting Their Signals Crossed (Pathway Figure Optical Character Recognition, )

Collection: PFOCR Pathway Figure Associations 2024
